Organism: Homo sapiens
Source: GenCC gene-disease validity submissions

Genes (2):
- NOP10 (NOP10 ribonucleoprotein): moderate (autosomal recessive, PanelApp Australia) PMID:17507419 PMID:32139460
- POLA2 (DNA polymerase alpha 2, accessory subunit): limited (autosomal recessive, Ambry Genetics); strong (autosomal recessive, PanelApp Australia) PMID:39616267

Disease: telomere syndrome
Identifier: MONDO:0100137
